Signature: Breast_Nagaraja10_3054genes
Species: Homo sapiens
Database: GeneSigDB
Description: Supplementary Table: down in clear cell (1709)
Tissue: Ovarian
Study organism: Human
Platform: Illumina HumanWG 6 V3
Source paper: PMID 20081105, ST-21

Genes (2415):
WNK4, CFI, CEP170, MISP, CP, MELTF, ATIC, PITPNM1, MT1A, MKNK2, NME7, FRMD6, PELI2, PTGES, LMAN1, TSHZ3, RIOX1, HLA-G, EFEMP2, GALNT9, ODF2L, CPM, OIP5, RTKN, EIF3M,
RNMT, OGDHL, GLIPR2, MRPS9, MITF, COG2, DNAJC22, RNF19B, SERPINB6, TMX4, MEX3C, THOC6, COL5A1, SULF1, ABLIM1, LARP6, SELENOP, MRRF, MRC2, BEND3, SLC4A4, BIN1, BNC1, MCUR1, CLIP3,
ELL2, DLX5, FAM89A, NEK7, KHSRP, PROCR, MORF4L1, CMTM7, NRM, FKBP1A, C5AR1, DNAAF5, AC027125.1, RTN4, FASTKD4, TAF15, TBC1D8B, FEZ1, NLRP2, GPC6, COQ8A, C14orf93, LMO4, TOP2A, SGK2,
WRAP73, FYN, TPX2, RTTN, DENND4A, POLE, HCG4, MLLT11, ACKR3, AMPD3, DNAAF3, TTC32, SFN, MCM2, ZNF823, P4HA1, ELOVL6, CARS2, MMP23B, NGEF, ITGB1, CLCC1, MYO1B, SERPINE1, MTIF2,
NUAK1, NIPSNAP1, COX7A1, SMARCA2, CDH13, HOXC4, RAB31, HSPB2, NFIX, PNKP, IL10RB, PLSCR4, CAPN12, BLZF1, SMOX, ATOSA, RNF115, OLFM1, H1-10, SLC29A1, ARF4, CLUH, RRP1B, FRMD4A, DICER1,
TRIB1, MYO9A, TRIM28, GAPDH, XPR1, FAM110B, ID4, AK4, MID1IP1, RBMX, FLRT2, MYO19, TPRN, PRMT2, MXD4, LACC1, HMGCR, PDGFC, MBOAT2, VPS37A, KIF12, PRMT2IP, VNN1, RCAN1, SP100,
SRPX2, ADA2, RAVER2, L3MBTL2, DECR1, CXCL6, MACROD1, BACE2, RNF128, PCDH10, CYP4F11, LUM, CDCP1, UGT1A6, CASP6, MMP23A, FAM135A, TXNDC9, MPP2, ABL1, BMP4, CDC42EP1, TRIM9, CHI3L2, CALU,
TCEAL7, EXTL2, YTHDF3, DYNLL2, C12orf75, ARRDC4, CDH1, DEPDC1B, CA9, ADM5, KCNC4, EMG1, EXOSC5, PHF23, TMEM39B, NFASC, CEP95, RMI1, RPS28, DUSP1, ZBTB7C, WWC1, TMEM177, CAST, BIRC3,
GULP1, GSDME, MYC, DPYSL3, ARMC7, HDHD2, COL11A1, GALNT10, CTNNAL1, KCTD12, CLDN16, GTF3C5, FUT8, TFDP2, ASRGL1, RASL11B, AC002094.1, AQP9, ABL2, SERPINB1, RMP64, GBP4, IRX3, ZCCHC3, RCC1,
APH1B, SLC3A2, SEC24B, GCHFR, PAPSS1, HEG1, EXOSC1, S100PBP, ALKBH2, DNAJA4, FXYD2, OTX1, EHF, CCDC85A, CCDC34, PHF11, ADAP2, SFT2D3, GAS6, DCAF7, MALT1, ALPK2, HOOK1, IL33, SYT14,
NCAPD3, CEBPG, RECK, CAMK2A, TSPAN5, NEFH, PLA2G7, CALHM5, ERGIC2, EOGT, PPP1R9A, SIK3, WARS1, KIFC1, UBQLN4, EIF4E3, HBD, DDX18, MAN2A1, SYTL1, HOXD1, NCALD, TNFAIP3, NAB1, DNM2,
LMNB2, TM4SF18, BCO1, PIGC, TNIK, GTSE1, IGFLR1, RGS4, EVI5, SLC1A4, PDSS1, SLC25A16, EEF1E1, LRG1, PLS3, CUL4A, OXA1L, GBP1, BARD1, GALC, PLCG1, PPP3CA, FMNL3, RGS10, PEBP1,
TNF, IRX5, POLD1, FYTTD1, FGFR4, NCAPD2, SPP1, PIEZO2, ST3GAL1, EXOC4, DCBLD2, RP11-834C11.4, LLGL2, TSC22D1, PLAT, SH3RF1, RPA3, RAD9A, VEGFC, TGIF1, ARL4A, RXYLT1, DDX55, PFN1, NOB1,
RAP1GDS1, RAD51C, CKLF, WDFY1, RPS21, HSPA14, SEC23A, TNFSF14, SNRPN, SVEP1, AFTPH, ABCA8, RPS26, JPH1, C1GALT1, STRBP, CDKAL1, NPM3, EBAG9, SEPTIN7, FZD9, MRPS27, CDCA7, HELLS, TMEM116,
WT1, IL1B, NEMP1, MCM4, DAAM1, RFC5, SPARC, SPRYD3, CFAP58, SNORD31, LDB2, NSF, SLITRK4, RBP1, CD2BP2, FAT3, USP1, ZIC2, IGF2BP3, SBDS, DKK3, N4BP2, SLC7A5, CCDC86, GBE1,
DEGS1, POPDC3, TXNDC15, KNTC1, ANGPTL4, MGAT2, EED, TGM2, IFT52, SOD2, SERPINB8, LRP10, RFLNA, HAUS7, MBNL2, SNRPA1, FA2H, ATP11B, NOMO3, DNALI1, SH3PXD2B, MEIS2, LETMD1, IGFBP6, GOLGB1,
TIMELESS, ARHGAP21, TIMM44, PPP1R12A, MAF, ST3GAL4, TBC1D8, PRKDC, MGME1, MTCL2, SACK1D, FUT4, ZBED5, UBE2C, CLMP, PYCARD, IRAK2, BCL6, RBKS, PNRC2, OCEL1, UAP1, STAG3L4, PRCC, PAPPA,
CEP44, PHKA2, PGAM4, VTCN1, DUSP5, SUV39H1, CDH2, CNOT3, OXTR, SEMA4B, SLC25A29, CMKLR2, LAMC2, NIPSNAP3A, DAPK3, FADS1, WDR1, CPT1C, STAR, SCG5, PSAT1, PNP, GPR160, HAPLN3, Z83851.1,
ENPP5, MELK, POR, RFC4, HAND1, NBPF3, VPS13A, ACTR3, KAZN, RASD2, ZBTB10, ABHD11, FAM217B, ROBO3, RIPK4, GAS2L3, LPAR5, PPP1CA, TMEM205, DNAJB4, RNASEH2A, FGF1, CCNE1, GRAMD4, ERBB3,
MYH9, CNTN1, SEL1L2, RRP9, RGS5, CNOT1, ACTL6A, TCEAL9, MPZL2, ALDH1A3, RNF220, PLA2G4C, AIF1L, PXDN, RAPH1, ATXN1, AXL, BRINP1, MFHAS1, DACT1, IL6ST, CYBRD1, KCNMA1, NPY, ROR2,
ACTA2, LAPTM4B, SARM1, TMEM200A, SERP1, SP2, GJA1, KHDRBS3, LPCAT3, MRGPRF, TNNC1, S100A16, GPX8, ADGRF1, TRAM2, CENPF, LRCH2, DDX17, PTGES3, EIF1, MCU, SLC35B1, CSF2RA, TPM1, EFHD1,
MMP16, DAW1, PRDM8, RPLP0, BNIP3L, FKBP3, AKAP7, CHD5, BIRC5, GUK1, SNRNP40, C11orf96, CNPY4, PIK3IP1, MXRA5, CCNB1IP1, MRPS12, ZNF439, LARP1B, SSTR1, ALG10B, TLN1, ELOVL5, ITPKA, STX12,
PASK, TMEM154, PAQR6, CAP2, CCDC59, MPHOSPH9, BCL2L1, NDRG2, SERPINB2, JKAMP, ALKBH7, IFFO1, CNN2, PFKFB4, SHMT1, PTHLH, USP53, SH3PXD2A, ETV4, WNT4, LGALS8, DGCR5, TMEM69, ZCCHC9, SEC24A,
SH3RF2, MANEAL, PHACTR1, PJA2, DHRS1, IFI44, KCTD16, MRPS2, DHRS3, GSN, SLC2A6, SCARF2, MICU1, XRCC1, TNC, DBNDD1, KIF20A, RHOJ, CCDC81, TXNRD1, FAM149A, CD9, SELP, HINT2, CD74,
BDKRB1, PKP4, TGFBR3, ECH1, PSMB8, KLF9, GRTP1, NPRL3, LXN, PLEK2, PPP4R4, APOOL, ADAM19, HRK, PAPSS2, FASN, ETS1, PLK1, ACSL4, RND3, OPTN, ARFGEF2, NOVA1, POTEM, KCNAB1,
NTAN1, C11orf71, LRRC41, EXOG, NTNG1, CENPA, PDPN, ONECUT2, HSPB8, FDCSP, IL1R1, ST3GAL5, BMP1, SLC25A20, CPT2, SERINC3, CTH, APOA1, DCAF12L1, CDK6, C18orf54, TIMP3, SEC31A, SPC25, RCE1,
FLNB, VPS36, ILK, ME2, FAP, PRXL2A, MGLL, KAT6A, IGFL2, RABGEF1, STOM, NUP37, FEN1, MYL9, AD000671.1, KIF1B, SALL2, ERRFI1, LYAR, MAP3K8, PTPN2, C10orf67, SLC22A3, UQCRFS1, C1QTNF1,
MSRB3, PUS1, AC012652.1, PSMB3, RAET1G, C1R, SMC4, PECR, AIDA, PAX8, Z83844.2, TYSND1, SEMA4D, TJP3, TRAPPC6A, SLC38A2, HAS2, ZFAND1, TSEN54, YIPF5, ITCH, EIF2A, CORO1B, DAB2, FAM153B,
EVA1C, ACSM3, HCN3, SACS, SPCS3, HSPA1B, ZFP3, APBB1IP, DFFA, TGFB1I1, LAMA4, CYTH3, MLXIPL, ARFIP1, CDKN2AIP, SLC16A3, HOXC6, NR2C2AP, TRAK1, BRI3BP, TSPAN3, RAB3IP, SSC5D, PLAGL2, ZNF175,
PAOX, KRT10-AS1, CDCA5, RPL23, EFR3B, POU4F1, TFAP2A, S100A4, RP11-554D15.1, PDCD2, IFIT3, AP5M1, ICAM2, SPEG, MT3, SULT1A1, ERCC3, FANCG, NUP214, TNFRSF9, DUSP6, GOPC, C1QTNF5, CASP1, S1PR1,
ASCC3, ALOX5AP, MYADM, HTR1F, PRODH, JAZF1, SAMD9L, THY1, CCNL2, AC010336.1, SNTB1, GUSBP2, MMEL1, BHLHE41, CYB5R1, APCDD1L, LTBR, DDX56, SNORA10, CD248, DSTN, MBNL1, GNG12, LACTB2, CTDSPL,
NOA1, HSD11B1, SLC2A10, SPRED1, ATOSB, MFSD1, SNRPB, MAPK8, UCHL1, SLC29A2, COQ10A, TXNL1, ANXA8L1, MDFIC, PPP1R3B, COPZ2, CDH8, TSC1, GATA5, YIPF6, NRG4, ADAM10, DCAF6, MRTO4, MINDY3,
PPIB, ECI2, TUBB6, AC091390.3, POSTN, FLVCR1, MCM7, MCM5, AC004381.6, NCKAP5, LIMK2, USP11, ARL8B, ADAMTS5, LAMTOR1, SEC24D, RAP1B, PCK2, CCDC12, IMPDH2, SERPING1, FAT1, HOXB7, TMEM9, CDC42,
ASTN1, ZNF334, GNG2, UHRF1, TAF4, CEBPA, SYTL2, GGH, PTPDC1, DMD, UBR7, ITGA1, ZC3H12A, LRRC26, NDRG4, FBXO32, SNAI2, SLC6A6, COA1, CHSY1, PDE5A, ENAH, VGF, HNRNPH2, CD151,
SNX14, UNC5B, TMEM38B, AVEN, DENND5B, MOSPD1, RAB2A, SIGIRR, PSD3, TES, QSOX2, MVB12B, SLC16A10, PLEKHB2, TLL1, PDGFB, PLOD2, ZCCHC14, CCND2, POLM, NUP85, GLT8D2, STEAP2, COL5A2, LYPD1,
CERT1, PARM1, SEL1L3, DCPH1, DUSP23, BCL2L12, PIP4P1, CSNK2A2, PRPF4, VWA1, HDGF, ARHGAP8, KLHL7, EPCAM, UBALD2, ECM2, ATP5MG, ZFPM2, TRAF3IP2, PDGFRA, ID3, DDIAS, NAV3, TRO, CDKN2B,
PRKCE, CCNYL1, SRD5A1, COL4A5, EFEMP1, VSIR, SLBP, SKIC3, CDH4, CAPZA1, SDHAF1, CD59, IFI27, FOXD2, EGLN3, VWA8, HHIP, PRAME, MYO10, ALDH3A2, AHCTF1, SOWAHC, EIF5A2, CDK2, WDR62,
SACM1L, SS18, CD38, PI4KAP2, SLC5A6, PLD6, RAB6A, EMX2, SLC25A15, NR2F6, EIF2D, SGCB, DCTN4, ARRB1, TMTC1, TEDC2, ALYREF, CHRNA5, ADSL, PEMT, CYLD, JADE1, DTNA, CRB3, TGM1,
NLRP8, SH3GLB1, SSH2, SMPD1, CSPP1, ARG2, CRIM1, DUS3L, USP49, SLC2A5, LAMB1, GSTO1, MYCT1, MR1, SFTPD, STOML2, SESTD1, CLCF1, MCM6, RRAS, MEDAG, RALA, ZNF404, PAXX, CLIC4,
TRAPPC11, SNRPF, C1GALT1C1, WNT5A, SEMA3C, SYNPO2L, YBEY, PLIN3, TIPE3, FANCD2, ATP2B4, E2F2, CHD6, RAC2, SLC2A14, THOC5, CACNA2D1, FAM167A, NVL, GALNT12, MALL, CDC16, ALG5, ANTXR1, SRGAP3,
BZW1, ADAMTS1, KIF13B, SLC39A4, ARHGAP19, TMEM97, SEPTIN11, TJP1, JCHAIN, CKB, CUTA, PCBD1, DPM3, TSPYL5, LGR4, CLDN11, GALNT1, TLR4, CFB, FCGBP, C12orf56, GPX3, CCDC51, MAPRE2, NPAS1,
CSPG5, C18orf32, TBC1D9, PLAUR, RCAN2, ZNF14, TMEM256, TVP23B, METTL9, TIMP1, ITGB1BP1, GPAT3, L3HYPDH, GET1, PAGR1, GDA, MTPN, NCEH1, KIF11, LBR, HLA-B, CEMIP, CFAP68, MCC, IDH3B,
LIN7C, CMSS1, SERBP1, NT5C3B, PLS1, F3, LIG3, KATNAL1, MRPS30, PAQR7, HACD4, EEIG2, REC8, NPR2, SNRPA, NRARP, DAPP1, NEK8, GSKIP, GPHN, NAMPT, DYNC2I2, SERINC1, ANXA2P3, ANXA2R,
SOCS4, KCNQ3, CARNS1, HAS1, GGA2, TMEM165, NBPF10, ATP2C1, PSMD10, PDP1, ATP2B1, IFI16, IGIP, STOX1, TUBA1A, PPM1B, CPA4, ZNF669, PKD1L1-AS1, ITGA5, MYO5B, DGAT1, PRG2, TNFRSF10B, FGF18,
CD99, ST6GALNAC3, TNFRSF8, IMP4, USP8, MYO1D, TPM2, NSUN5, NBL1, GADD45A, HNF1B, AHCY, GFPT2, MRPL52, MPC1, SNRNP25, GDF15, LMNB1, RBX1, FDX2, TMX3, MAP7, CCL26, MRPS31, RAB32,
CCDC90B, TRIM22, ENTR1, HECA, ACY1, CDK14, IGFBP5, IP6K1, CAMSAP2, ARMH3, ZXDC, ST6GAL1, PPP2R5A, BCYRN1, DAP3, DUSP4, TMEM167A, TFAM, ARPC1B, CDC45, BNIP3, GNPDA1, MARCHF6, SOCS3, FBXO38,
DEXI, GGT1, TCEAL2, NACAD, AUNIP, PKD2, PPP1R35, MEG3, F12, HS3ST1, TMPO, C1S, RECQL4, NUP62CL, TACC2, MAFA, SPRR2F, ZNF446, GYPC, SYNE2, FSTL1, RRS1, CYP1B1, PAXBP1, H4C15,
EFNB2, AURKB, HLA-DMB, ZNF74, PHLDB2, MVK, ARL14EP, HAND2, FBLN2, IQGAP1, RNPS1, FAM162A, TIMCC, WSB1, ZNF581, SLC40A1, DDIT4L, SLC45A4, HLTF, SUB1, CRCP, SYT11, ASB9, FSCN1, CAT,
KLHL29, GRB7, DYNLT3, ANXA3, STRN4, ORAI1, PAQR4, TWF1, SLC12A8, PAM16, DNA2, CMPK1, TOR4A, CFH, TSPAN15, RPS6KA5, BLM, MTFR1, PYCR1, C1orf35, MEIS3P1, VKORC1, AFP, PPP2R1B, CCL7,
HES6, RPS6KA1, SLC15A3, RNFT2, LAD1, NT5DC3, DIAPH3, DRC4, LOXL4, PSMC3IP, ADPRHL1, TTC13, SLC2A3, ATAD2, NTHL1, IFI27L2, RORA, MAN2B2, COQ2, WLS, ADCK2, AC010441.1, PSPH, SLC31A2, MSRB1,
XRN2, TSPAN8, TSPAN32, YES1, RAB8B, COX11, BRIX1, PA2G4, SLC22A17, ARSI, H2AC25, RIPK2, KIF15, FBXO46, MMAB, NAA38, VGLL3, TROAP, CMTM6, UFM1, POLE2, CHKA, KLHL13, FRAT2, VPS50,
FLNC, PNMA3, LAMP2, HK2, TNFSF9, PDCL3, IVNS1ABP, XIST, PALLD, COXFA4L2, NELFCD, NTN1, COL8A1, SYNC, BOLA2, AHR, AXIN1, SETBP1, CHRAC1, MED14, EMILIN1, PIWIL4, ACD, E2F5, MRPL11,
ASF1B, IFI6, GPR19, PKN3, ARHGAP39, TSPAN12, PKIA, RAD51AP1, SSR3, MECOM, COL16A1, TAF9, RNH1, GART, TVP23C, ANXA8, ATP6V1E2, COL1A2, CFLAR, OSTC, GABARAPL2, ATF1, AURKA, BCHE, SYNJ2,
HEBP2, H1-0, DCN, MRPL33, FOXM1, CSDC2, DMAC2, SDHAF3, TSKU, GLRX2, PIM3, PAM, RP11-335I12.2, CLN3, LTBP3, YWHAG, MGAT4A, RNASET2, ESPNL, ORC1, TLE1, UBA3, IL1A, C8orf34, KCTD13,
STX11, KCNJ2, HNF4G, PTGR1, FAAH, TGFB2, IRF9, FBXO17, CBLN2, DRC11, CAMKMT, ALDH1B1, STARD7, ANKRD20A1, TMEM267, SLC22A2, SNHG15, ARID3B, RECQL, SHMT2, NEXN, GNG10, PEA15, EDNRA, DSC3,
WDR11, SRPX, BUD23, LARP4, HAUS4, BNC2, MAP3K7, TULP3, MCM10, RTN1, CEP85, COL4A6, PDCD2L, THOC3, CCDC47, ACOT13, EDIL3, DST, ANKMY1, GCSH, UBE4A, SPOCK1, SPATA2, RARRES1, ANXA2,
SLFN11, CCDC198, PHOSPHO2, PLEKHG2, DTWD1, LSM2, RSRP1, TRIM33, TOP3B, SIK1, STX2, HSPA9, USB1, NAP1L3, UGT2B17, ACVR1, MCM3, GOT1, MSANTD3, PAX6, SLCO3A1, COPS2, CPE, FOXRED2, CCDC138,
ZHX1, REEP2, SLC16A2, MRPS24, MT2A, TOGARAM1, NAALADL1, SEMA6A, CASC3, MAP4K5, AADAC, TRIM5, AVPI1, GTF2IRD1, BCLAF1, POC1A, RIN2, ECI1, P4HA2, CYP2C18, SLC20A2, NBN, CKS1B, HMBS, NXT1,
ARPP19, RALY, SLC12A2, EPSTI1, COL22A1, ACTN1, ZFP36L2, TTC31, TMSB4X, BACE1, NT5E, NFATC1, ANKRD13A, SCN1B, TYMSOS, SPOCD1, PGAM1, RIPOR1, NR3C1, CYFIP2, YY1, COQ5, TSHZ2, FBXO5, DNAJC10,
DNAJC12, CDH10, PLK4, GSTA4, MGST1, PODXL2, RAMAC, MVP, DCLK1, TMC6, CSE1L, XRCC3, OSR1, RUNX1, CXCL1, TESMIN, TOMM40, RIMKLB, NT5C3A, SEPTIN4, EIF1AX, SLC61A1, KIAA1549L, TSLIG3A, ZFP36L1,
SAC3D1, C3, CPT1A, MASTL, HACD1, TTC39C, ZEB2, CELF2, MAX, ANAPC1, UBLCP1, SLC44A3, RUVBL2, NPTN, ADI1, CYC1, C2orf15, FSAF1, YOD1, TPRG1L, MINPP1, MXRA7, FBXL5, SCAMP1, TCFL5,
AFAP1, TM2D1, SMAD7, ZMAT3, RUFY3, MFAP2, CALB2, HROB, AGBL5, TIPARP, NHS, TRIM7, AGPAT5, CMTM8, TMEM45A, GPSM2, HASPIN, ARFGAP1, GMCL1, SLCO4A1, NAT10, PNKD, RDM1, KLK11, MYLIP,
ARHGAP20, RTN3, RP5-862P8.2, SLC52A2, HAUS8, MXRA8, IMPDH1, CS, NUBP1, MYEOV, CAD, TSPAN18, DDR2, ROBO1, ARMCX3, NUP93, MTERF3, NDN, DMAC2L, MICAL2, ADARB1, GKN1, TMEM139, DIPK2A, TAGLN,
CARD11, PDE4DIP, PTGS1, HNRNPC, TMEM151A, TICRR, ANKRD34B, ADD3, DRC10, CNTNAP1, MUTYH, NUAK2, SKAP2, KLF10, TMED7, ATP6V0A2, TGFBI, RMI2, CSNK1A1, SLC3A1, PPP1R3C, PUM2, ANOS1, BID, PDGFD,
RPL8, UGT2B11, INAVA, AZI2, LOXL1, EIPR1, SAPCD2, TMT1B, CAVIN1, TSPAN9, GLT8D1, ZNRF3, RHPN2, SH3GL1, ADIPOR2, CHST1, ARMCX6, FSTL3, KCNT2, PCGF1, MCTS1, EIF4E, NKX3-2, LLPH, AFG3L2,
NABP2, PLEKHA1, TEAD4, GPR37, ALDH5A1, PIK3C3, HSD17B6, RAB27B, KCNG3, GSDMB, ARSL, RFTN1, NUCB2, ARSB, ARL6IP5, OARD1, BGN, ALG13, DVL2, LRPPRC, TNFRSF10D, DNAJB6, HIC2, TMBIM1, LEPROTL1,
MSC, TLCD1, CCDC80, LRRC32, SPIRE2, EBPL, SMYD3, MERTK, SLX9, SYAP1, BTN3A3, EXO1, PGM2L1, SLIT3, WNT7A, ABCC4, DPYSL4, CNNM4, CASP4, CYB561, MAP4K4, AK2, SUSD4, XRCC6, WASHC3,
SEC14L1, CYP27B1, FGF5, RPL37A, PIMREG, TTK, TLCD5, SH2D4A, ZNF443, MEST, WDR20, GET4, STX8, SIVA1, ACOT9, GLIS3, NETO2, PHACTR4, SP3, COX15, NTM, CLTC, SCG2, GNAI2, CBX4,
TMEM98, HOXA5, NUP50, C5orf34, USP38, UFSP2, SEMA4A, ANXA10, GGTLC2, PRKCI, ASAP1, MARCKS, CENPE, SYNM, AKAP19, RPS6KA3, IL32, MAD2L2, GAS7, HLA-F, PGD, PTPN6, CNKSR3, ERP29, GLDC,
SCD, RGL1, ZDHHC7, HIP1R, MRPS26, LRRN4, SETDB1, CNFN, CDCA8, SCNN1A, RGS14, POGK, PRICKLE2, SCYL1, SULT1C2, CDC25A, SOCS5, ITGB2, WDR4, AL109749.1, CA12, SLC25A25, STK40, SAR1A, AC040977.1,
P2RX4, CAND2, STIL, PPP2CB, HMMR, TOP1MT, ZFAND6, PDLIM5, CD14, S100A10, FBLN1, ZNF518A, GSTM2, PRSS23, PRRC1, SETD1A, FBXL2, SMCO4, SLC47A1, RARB, MAP1A, LOX, MN1, MPHOSPH10, RCOR2,
NOPCHAP1, SBSPON, UBA6, CWC25, BCL2, ACVR2A, NUP155, PERP, KCTD20, MARCHF3, CYP51A1, MTMR6, DYRK3, CBS, ZNF594, AAMDC, UGT2B7, IL11RA, LACTB, RPS27L, AMER1, ABRACL, THEM6, SRSF11, HNRNPAB,
WNT2B, SMAD9, FBXL6, CTNNB1, TCF4, CMTM4, RPUSD3, NELL2, PCNX3, FGFR1, ITM2A, KCNQ2, RAD54B, MVD, UQCRC1, RRP7A, PHKB, MGARP, HSD3B1, DCPS, MCEE, CCND3, ODAPH, HMGB2, BST1,
HGD, DEPP1, DDIT3, THBS2, RHOA, LAMB2, PQBP1, UPP1, SNX25, DYRK2, TCIM, CTIF, RARRES2, ZNF83, TPM4, ZNF682, TPR, WTAP, FAM114A1, TCP1, PLCB1, NMB, PTX3, BAMBI, CSRP1,
TMEM14B, PLIN2, STMN1, VAMP5, RRAD, FGFR3, DSTYK, CDC42EP2, TMEM263, TENT5C, THOP1, UBE2H, HERC4, KRT7, NET1, CCDC97, SAT1, ACVR1B, PICALM, CD164, PRC1, GLIPR1, RBBP8, C6orf52, HEXIM2,
VARS2, RAPGEF6, CDC25B, SMARCA1, MED30, JAG1, NHERF1, NDP, FBXO30, REPIN1, CNN1, BEX1, RSU1, DKC1, CCIN, MTFR2, WBP11, CNOT10, TRIM55, CDK5RAP3, CENPM, SH3D19, DEFB1, C19orf48P, KLHL8,
PRRG2, DLGAP5, LAYN, KCNJ16, MYOF, LYPLAL1, MLKL, MAP3K7CL, PCLAF, ABCA1, PDE9A, ZNF695, TAGLN2, ODAD2, SEC14L2, GJC2, SNORD25, ADAM9, STXBP5, KIAA0513, KLHL23, BAG6, UCKL1, SNAP23, MB21D2,
HMGB3, STMN2, ANXA2P1, HLA-A, REPS2, SPATS2, TSPAN13, B4GALT1, MBD6, FBXL16, SPSB2, ENC1, STON1, CCNG2, SMARCC2, ARMC8, PDGFRB, LYL1, ACACA, SAMD9, SH3KBP1, PRELID3B, VCAM1, VASN, ANGPT1,
CELSR3, AGO2, LPCAT2, ARMH4, DNMT3B, COMTD1, LITAF, NFE2L3, UQCRH, KCTD8, GATA6, FILIP1L, HMSD, CCN2, IGFBP4, SPTSSA, CCNB2, SRI, FGF7, RPN2, KIF4A, CDH11, ALDH1A2, CD200, IFRD2,
BIK, CRAMP1, CENPO, VAV3, JAG2, UPK1B, SPOUT1, ZNF626, CENPN, SFXN4, CEP41, ADIRF, CXCL8, TMEM132D, LY96, PLPBP, CHD7, MX1, COL6A3, PHF5A, TEX19, IPO4, NKD2, CORO2B, CHAF1B,
USP36, MAFB, USP42, SNCAIP, TSPAN1, ZNF280B, KAT14, RGMB, TBC1D31, NFIA, ATP5F1D, TRAF5, NPPB, NRSN2, KLHL4, DECR2, AUTS2, PTK6, NAV1, NNAT, SVBP, MACROH2A1, PDLIM4, RNASEL, PTPN3,
NOLC1, DLL3, ECE2, MRPS15, ZNF618, TRAPPC9, PLXDC2, TBC1D2B, MPC2, ZNF430, BCCIP, FBXO2, ARID3A, GPI, ABTB3, KIF2C, RHBDL1, NOP53, TBX18, CTSB, BMP2, MXD3, QPRT, ACTBL2, POLQ,
EXT2, TBX3, PGBD5, MANBAL, IMPA2, SLC39A6, PCCB, SLC22A23, CCNT1, FBL, SON, POP5, SHISA2, TRIP13, WNT7B, LIG1, SEH1L, WDR26, TCEAL8, TPK1, PILRB, USP54, SH3BGRL3, RHEX, RBMS3,
NOXA1, XAF1, BTBD1, UGP2, SH2D5, PGK1, PCBP2, NOAZFP, CHTF18, FCRLB, TOP2B, RRAS2, ANKRD37, PLA2G4A, PYM1, SSPN, ATL2, ZYX, ASPH, JPT1, GASK1B, TUBB2A, CSMD2, AOX1, SGK1,
MTHFD2, ATP8B4, MED25, ATP6V1B1, FOXC1, MTX1, THRA, APPL2, TUT4, ABHD3, WIPF1, MAOA, MEIS1, DESI2, NNT, CLTRN, ABI3BP, KLHL5, KREMEN2, PDXK, GHR, DIRAS3, NFIC, HIF1A, OCIAD2,
MYLK, E2F6, SLC39A8, MAGED2, RHOC, SDC1, AKR1C3, SDCBP, MAP1LC3A, GJB2, FHDC1, RNASE4, SERP2, RAPGEF3, TAFA3, ZMYND19, MATN2, BKGD, CD7, C15orf61, GRIA3, ARMCX2, SBK1, MLLT6, MND1,
MPLKIP, POPDC1, LY6S-AS1, RILPL2, TMEM217, ATMIN, RPS15A, MTMR12, SIRPA, PRNP, CCL2, PGAP4, HCFC2, IL17RB, SLC25A10, SLC41A3, GBGT1, IQSEC1, CCNQ, COG5, DOCK5, CHST6, TMOD3, ADGRF5, GLS,
PAFAH1B3, COPS8, SELENOW, HS2ST1, CXCL14, ATP1B3, LIMA1, C2CD4B, RBM24, TMEM47, ISCA1, RHBDF2, TRANK1, CNNM3, ARPC5, NDUFB11, ST6GALNAC5, MYRF, COL1A1, MRGBP, RAB11FIP5, ASB13, S100A13, DCUN1D4, PLSCR3,
ARHGAP18, TMEM132A, SLC2A8, GUCY1B1, SFMBT1, ATP5MC1, BCAT1, TPBG, PRIM1, HOXC8, CD82, NRP2, TKT, CD44, POLR2M, PDLIM3, ARHGEF39, PTPRF, CAPN2, FAM163A, FMOD, LRRC45, PKMYT1, BAIAP2L2, TNFRSF12A,
ANTXR2, CBLN3, CBFA2T2, HEPH, UNC5A, ZNF827, PSRC1, GFOD1, ITGB5, FAM107B, BANF1, EEF2K, FGF2, CAPN5, NIPAL3, KRT86, ZWINT, CKAP5, COL3A1, GPR176, PXMP2, ATL1, MGP, SP110, MFAP4,
PMP22, NDC1, ISG20, FAM117B, NEO1, UBE2L6, TSPAN33, AS3MT, FOLR1, VANGL2, CDC25C, NOTCH2NLA, BEX4, AATF, CKAP2L, CALD1, PTGS2, MMP7, CCNH, DYNLT2B, RFC3, MATR3, JAM3, CBX2, PGGHG,
SLC4A11, PANK1, SCARB1, NUP210, NSMCE2, SCIN, IDS, ZNHIT6, AC020922.1, AMMECR1L, CD46, NEK2, SFRP4, ELF3, RGS20, UCP2, STC2, CDT1, SARAF, GALE, ESYT3, TUSC3, JUN, NECAB3, MAP1B,
RACGAP1, PNPLA8, C17orf58, HILPDA, BMPR2, PARP9, CITED4, C1orf116, MTCL1, AMY1C, ATP13A3, ECHDC1, NDUFAF2, ITSN1, CNIH3, TRIP12, SUPV3L1, ERGIC1, ANKRD16, UBA7, EZH2, HES4, DIAPH1, GPRASP2, LHFPL2,
WDR91, GNA13, MMP14, IRAK3, LRRC28, RBM4B, SUMF2, EP400, EHD2, TRIM45, TK1, NR2F1, CUL4B, BCDIN3D, HNRNPDL, CTSO, CSMD3, TTLL7, PRKAB1, MAP3K14, PRKCH, MAP1LC3B, UST, KCNH1, EPHA4,
SLC22A4, FZD3, PABPC4, GRK5, MAD1L1, CERS6, PTGIS, TTLL12, CNOT11, LIPT1, FOXRED1, POLR2J3, ADA, MAP7D1, IFIT1, GAS1, AK1, DHX9, TLCD4, UTP3, IGFBP2, PLPP4, EIF5A, TXNDC12, L2HGDH,
TECR, TRAP1, TIMM10, RPL12, CLIP2, ANKRD39, ME1, FMC1, FN1, DCBLD1, SPDL1, EML1, CDKN1B, TNS1, HSPB7, MTA3, EDC3, WSB2, C6orf141, RPUSD1, ARMCX1, TYMS, NKX3-1, SLC34A2, SPTLC1,
RGS7, KAZALD1, PPTC7, RABL2A, ARHGDIG, LHX6, SH2D3A, QSOX1, ILF2, GPATCH4, CCDC9B, GUSB, MAN1A1, CORO1C, B2M
